Autosomal recessive combined immunodeficiency due to partial IL6ST deficiency
Homo sapiens, Orphanet rare diseases and associated genes

Identifier: ORPHA:656300
Parent terms: is a Genetic immune deficiency with skin involvement; is a Hyper-IgE syndrome; is a Immune deficiency with skin involvement

Associated genes (1):
- IL6ST (interleukin 6 cytokine family signal transducer): disease-causing germline mutation(s), PMID:34044328
